GTPBP8
Homo sapiens, miEAA, NPInter mature

microRNAs (16):
- hsa-miR-103a-2-5p
- hsa-miR-107
- hsa-miR-1910-5p
- hsa-miR-2117
- hsa-miR-24-2-5p
- hsa-miR-25-3p
- hsa-miR-4264
- hsa-miR-4273
- hsa-miR-4287
- hsa-miR-483-3p
- hsa-miR-498-5p
- hsa-miR-548c-3p
- hsa-miR-579-3p
- hsa-miR-629-3p
- hsa-miR-877-3p
- hsa-miR-942-5p
